# rno-miR-9b-5p

Organism: Rattus norvegicus
Source: miRDB v6.0
Method: targets predicted by MirTarget, scored from 50 to 100; a score above 80 is most likely real

Predicted targets, score 80 to 90 (3):
Ndc1 Rhoj Slbpl
